SHE2
Saccharomyces cerevisiae, YeastEnrichr library PPI Hubs BioGRID 2018

Set type: interaction partners of the named gene

Genes (82):
ACB1 ACT1 ADE3 AIM34 ASH1 ATP20 AUS1 BUD8 CCR4 CDC42 CIS3 CLB2 CPS1 CYS3 DED81 DHH1 ERG2 EXO84 FAP1 FRS2 FUS3 GPP1 HOM2 IKS1 IMD4
INA1 IRC8 IST2 KAR3 KKQ8 LCB1 LOC1 LPP1 MAK21 MCM5 MID2 MIM1 MMR1 MUD1 MYO2 MYO4 NTF2 PAC10 PMT2 PRE5 PRY1 PRY2 PUF3 PUF6 PWP1
RHO3 RPO21 RPS11B SCY1 SEC1 SEC3 SEC4 SEC61 SHE2 SHE3 SLF1 SLM1 SRL1 SRO7 SRO77 SRO9 SRP1 STE7 STM1 SUC2 SUI1 SUN4 TAM41 TCB2 TEF4
TKL1 UBX6 VAM6 WSC2 YEF3 YLR179C YSP2
